Structure: ABplppaap
Species: Caenorhabditis elegans
Database: WormBase anatomy annotations
Description: embryonic cell
Identifier: WBbt:0006058
Parent terms: is a embryonic cell

Genes expressed here (7):
- cnd-1 (Neurogenic differentiation factor 1): WBPaper00004409
- nhr-2 (Nuclear hormone receptor family member nhr-2): uncertain, WBPaper00002779
- hcp-3 (Histone H3-like centromeric protein hcp-3): uncertain, WBPaper00005281
- ten-1 (EGF-like domain-containing protein;Teneurin-1;Tox-GHH domain-containing protein): WBPaper00025239
- elt-6 (Transcription factor elt-6): WBPaper00040986; WBPaper00004833
- hlh-2 (Helix-loop-helix protein hlh-2): WBPaper00002826
- egl-18 (Putative transcription factor egl-18): WBPaper00004833

Genes expressed here: WBPaper00040986 (22):
- ceh-21 (Homeobox protein ceh-21)
- C25D7.10 (TPT domain-containing protein)
- fkh-4 (Forkhead box protein fkh-4)
- ceh-41 (Homeobox domain-containing protein)
- dhhc-10 (Palmitoyltransferase)
- R144.3 (C2H2-type domain-containing protein)
- ceh-43 (Homeobox domain-containing protein;Homeobox protein ceh-43)
- egl-27 (Egg-laying defective protein 27;GATA-type domain-containing protein)
- T22C8.3 (C2H2-type domain-containing protein)
- die-1 (C2H2-type domain-containing protein)
- eor-1 (C2H2-type domain-containing protein;Zinc finger protein)
- ceh-6 (Homeobox protein ceh-6)
- sup-37 (C2H2-type domain-containing protein)
- pbrm-1 (Bromo domain-containing protein;HMG box domain-containing protein)
- dsl-1 (Delta-like protein dsl-1)
- lsy-27 (Zinc finger protein lsy-27)
- pha-4 (Defective pharyngeal development protein 4)
- ceh-36 (Homeobox protein ceh-36)
- swsn-7 (ARID domain-containing protein;SWI/SNF chromatin remodeling complex subunit swsn-7)
- madf-10 (MADF domain-containing protein)
- lin-26 (Transcription factor lin-26)
- cdc-5L (Cell division cycle 5-like protein)
